# Sertad2

Organism: Mus musculus
Source: miEAA, miRTarBase mature

microRNAs (6):
- mmu-miR-149-5p
- mmu-miR-5101
- mmu-miR-1927
- mmu-miR-669b-5p
- mmu-miR-758-3p
- mmu-miR-582-5p
